microRNA set: regulation of neuron apoptotic process (GO:0043523)
Species: Homo sapiens
Database: miEAA, GO Annotations indirect mature

microRNAs (273):
hsa-miR-1231, hsa-miR-939-5p, hsa-miR-499a-3p, hsa-miR-4295, hsa-miR-374a-5p, hsa-miR-369-3p, hsa-miR-7106-5p, hsa-miR-424-5p, hsa-miR-186-5p, hsa-miR-744-3p, hsa-miR-6749-3p, hsa-miR-4255, hsa-miR-3620-5p, hsa-miR-5690, hsa-miR-5681a, hsa-miR-3190-3p, hsa-miR-6803-3p, hsa-miR-4668-5p, hsa-miR-6852-5p, hsa-miR-222-3p, hsa-miR-15a-5p, hsa-miR-297, hsa-miR-519b-3p, hsa-miR-3677-3p, hsa-miR-650,
hsa-miR-765, hsa-miR-30c-2-3p, hsa-miR-3666, hsa-miR-190a-3p, hsa-miR-1912-3p, hsa-miR-1202, hsa-miR-10b-5p, hsa-miR-6853-3p, hsa-miR-6891-5p, hsa-miR-4267, hsa-miR-335-5p, hsa-miR-635, hsa-miR-4749-5p, hsa-miR-20a-5p, hsa-miR-3134, hsa-miR-552-5p, hsa-miR-500b-3p, hsa-miR-6760-3p, hsa-miR-1304-3p, hsa-miR-6864-5p, hsa-miR-6878-5p, hsa-miR-1303, hsa-miR-877-5p, hsa-miR-4440, hsa-miR-6716-5p,
hsa-miR-4288, hsa-miR-223-3p, hsa-miR-3612, hsa-miR-4492, hsa-miR-6787-5p, hsa-miR-93-5p, hsa-miR-214-3p, hsa-miR-218-5p, hsa-miR-139-3p, hsa-miR-4796-3p, hsa-miR-548ah-3p, hsa-miR-7150, hsa-miR-17-5p, hsa-miR-6882-5p, hsa-miR-18a-3p, hsa-miR-519c-3p, hsa-miR-503-5p, hsa-miR-574-5p, hsa-miR-203a-3p, hsa-miR-432-3p, hsa-miR-374b-5p, hsa-miR-192-5p, hsa-miR-4524b-5p, hsa-miR-6515-5p, hsa-miR-504-5p,
hsa-miR-22-5p, hsa-miR-367-5p, hsa-miR-7107-5p, hsa-miR-6873-5p, hsa-miR-1343-5p, hsa-miR-3674, hsa-miR-567, hsa-miR-1296-5p, hsa-miR-6825-5p, hsa-miR-23a-3p, hsa-miR-4281, hsa-let-7i-5p, hsa-miR-6089, hsa-miR-6788-5p, hsa-miR-1-3p, hsa-miR-181c-5p, hsa-miR-135b-3p, hsa-miR-4449, hsa-miR-642a-5p, hsa-miR-4802-5p, hsa-miR-4438, hsa-miR-147a, hsa-miR-4721, hsa-miR-4446-3p, hsa-miR-483-5p,
hsa-miR-671-5p, hsa-miR-4741, hsa-miR-4656, hsa-miR-98-5p, hsa-miR-1208, hsa-miR-2467-3p, hsa-miR-122-5p, hsa-miR-1976, hsa-miR-106b-5p, hsa-miR-185-5p, hsa-miR-1299, hsa-miR-92a-3p, hsa-miR-1244, hsa-miR-4533, hsa-miR-548x-3p, hsa-miR-4695-5p, hsa-miR-6838-5p, hsa-miR-3133, hsa-miR-4677-5p, hsa-miR-19b-3p, hsa-miR-8089, hsa-miR-26b-5p, hsa-miR-6829-5p, hsa-miR-511-3p, hsa-miR-8085,
hsa-miR-30c-1-3p, hsa-miR-190a-5p, hsa-miR-10a-5p, hsa-miR-142-3p, hsa-miR-4746-5p, hsa-miR-7851-3p, hsa-miR-5011-5p, hsa-miR-16-5p, hsa-miR-301a-3p, hsa-miR-3689b-5p, hsa-miR-5692b, hsa-miR-4523, hsa-miR-1587, hsa-miR-4524a-5p, hsa-let-7b-5p, hsa-miR-548ah-5p, hsa-miR-15b-5p, hsa-miR-3652, hsa-miR-7977, hsa-miR-484, hsa-miR-6849-5p, hsa-miR-6761-5p, hsa-miR-6857-5p, hsa-miR-106a-5p, hsa-miR-374c-5p,
hsa-miR-3150a-3p, hsa-miR-3689a-5p, hsa-miR-548aq-3p, hsa-miR-135b-5p, hsa-miR-6731-5p, hsa-miR-6828-5p, hsa-miR-4700-5p, hsa-miR-6818-5p, hsa-miR-6513-3p, hsa-miR-655-3p, hsa-miR-3689e, hsa-miR-493-5p, hsa-miR-1287-3p, hsa-miR-6079, hsa-miR-92b-3p, hsa-miR-3938, hsa-miR-6829-3p, hsa-miR-1295b-5p, hsa-miR-769-3p, hsa-miR-542-5p, hsa-miR-6797-5p, hsa-miR-450a-1-3p, hsa-miR-129-5p, hsa-miR-3173-3p, hsa-miR-3689f,
hsa-miR-548aj-3p, hsa-miR-205-5p, hsa-miR-6871-5p, hsa-miR-5586-3p, hsa-miR-7-5p, hsa-miR-215-5p, hsa-miR-6875-5p, hsa-miR-301b-3p, hsa-miR-615-3p, hsa-miR-431-3p, hsa-miR-1915-3p, hsa-miR-3117-3p, hsa-miR-21-5p, hsa-miR-4762-5p, hsa-miR-3152-5p, hsa-miR-759, hsa-miR-4430, hsa-miR-3976, hsa-miR-4655-3p, hsa-miR-3655, hsa-miR-6774-5p, hsa-miR-873-5p, hsa-miR-6763-5p, hsa-miR-6791-3p, hsa-miR-3681-5p,
hsa-miR-136-5p, hsa-miR-6730-5p, hsa-miR-4423-5p, hsa-miR-3174, hsa-miR-193a-5p, hsa-miR-7845-5p, hsa-miR-762, hsa-miR-410-3p, hsa-miR-6501-5p, hsa-miR-6758-5p, hsa-miR-488-3p, hsa-miR-181a-5p, hsa-miR-663a, hsa-miR-24-3p, hsa-miR-3202, hsa-miR-519d-3p, hsa-miR-548am-3p, hsa-miR-526b-3p, hsa-miR-130b-3p, hsa-miR-5680, hsa-miR-411-5p, hsa-miR-454-3p, hsa-miR-1298-5p, hsa-miR-1182, hsa-miR-124-3p,
hsa-miR-1908-5p, hsa-miR-6836-3p, hsa-miR-155-5p, hsa-miR-448, hsa-miR-4478, hsa-miR-142-5p, hsa-miR-5590-3p, hsa-miR-3168, hsa-miR-3924, hsa-miR-3175, hsa-miR-519a-3p, hsa-miR-5692c, hsa-miR-2116-5p, hsa-miR-4706, hsa-miR-6128, hsa-miR-6764-5p, hsa-miR-223-5p, hsa-miR-548j-3p, hsa-miR-875-3p, hsa-miR-6806-5p, hsa-miR-3609, hsa-miR-20b-5p, hsa-miR-3126-5p, hsa-miR-195-5p, hsa-miR-497-5p,
hsa-miR-1277-5p, hsa-miR-632, hsa-miR-6778-3p, hsa-miR-1249-5p, hsa-miR-1258, hsa-miR-6867-5p, hsa-miR-4498, hsa-miR-646, hsa-miR-324-5p, hsa-miR-1197, hsa-miR-190b-5p, hsa-miR-4450, hsa-miR-5193, hsa-miR-4675, hsa-miR-4667-5p, hsa-miR-3929, hsa-let-7c-5p, hsa-miR-130a-3p, hsa-miR-6856-5p, hsa-miR-4666a-5p, hsa-miR-548ae-3p, hsa-miR-5001-5p, hsa-miR-7844-5p
